# deathinducing

Organism: Homo sapiens
Source: Harmonizome dataset GeneRIF Biological Term Annotations
Set type: biological term
Association: gene-biological term associations from literature-supported statements describing functions of genes
Measurement: association by literature curation

Genes (29):
TNFRSF10B, AP5M1, MRPL41, PRDX6, FASLG, PARK7, CASP10, CDH1, PEA15, CIDEA, TRADD, MYCN, FADD, MADD, APBB2, ADAM15, CFLAR, TP53, RIPK1, PAWR, TNFRSF11B, TGFB1, FAS, TNF, CASP3,
TNFSF10, APP, CASP8, IFNG
